GO term: fatty acid omega-hydroxylase activity
Species: Homo sapiens
Database: Gene Ontology annotations
Description: Catalysis of the reaction: an omega-methyl fatty acid + O2 + reduced [NADPH--hemoprotein reductase] = an omega-hydroxy fatty acid + H+ + H2O + oxidized [NADPH--hemoprotein reductase].
Identifier: GO:0120250
Parent terms: is a oxidoreductase activity, acting on paired donors, with incorporation or reduction of molecular oxygen, reduced flavin or flavoprotein as one donor, and incorporation of one atom of oxygen
Child terms with annotated genes: long-chain fatty acid omega-hydroxylase activity (8); very long-chain fatty acid omega-hydroxylase activity (2); medium-chain fatty acid omega-hydroxylase activity (5)
Aspect: molecular function
Evidence codes: IEA electronic annotation

Genes annotated directly (2):
- CYP4F2 (cytochrome P450 family 4 subfamily F member 2): enables, IEA
- CYP4F3 (cytochrome P450 family 4 subfamily F member 3): enables, IEA

Further genes annotated to more specific terms (7):
CYP4B1, CYP2U1, CYP4A11, CYP4V2, CYP1A1, CYP4A22, CYP4F11
